anaphase-promoting complex-dependent catabolic process
Candida tropicalis MYA-3404, Gene Ontology annotations

The chemical reactions and pathways resulting in the breakdown of a protein or peptide by hydrolysis of its peptide bonds, initiated by the covalent attachment of ubiquitin, with ubiquitin-protein ligation catalyzed by the anaphase-promoting complex, and mediated by the proteasome.

Identifier: GO:0031145
Synonyms: anaphase-promoting complex-dependent proteasomal ubiquitin-dependent protein breakdown; anaphase-promoting complex-dependent proteasomal ubiquitin-dependent protein catabolic process; anaphase-promoting complex-dependent proteasomal ubiquitin-dependent protein catabolism; anaphase-promoting complex-dependent proteasomal ubiquitin-dependent protein degradation; APC-dependent proteasomal ubiquitin-dependent protein catabolic process; APC-dependent proteasomal ubiquitin-dependent protein catabolism
Parent terms: is a proteasome-mediated ubiquitin-dependent protein catabolic process
Aspect: biological process
Evidence codes: IEA electronic annotation

Genes annotated directly (2):
- CTRG_00743 (uncharacterized protein): acts upstream of or within, IEA
- CTRG_02816 (uncharacterized protein): acts upstream of or within, IEA
